Calcium-activated potassium channel KCa2 (KCNN)
Therapeutic Target Database, clinical trial target

Class: Voltage-gated ion channel
Function: Forms a voltage-independent potassium channel activated by intracellular calcium. Activation is followed by membrane hyperpolarization. Thought to regulate neuronal excitability by contributing to the slow component of synaptic afterhyperpolarization. The channel is blockedby apamin.

Drugs by highest clinical status
Phase 1/2: AP-30663 (inhibitor); CAD-1883 (activator)
Phase 1: CAD-1833 (modulator)
